Mixed
Homo sapiens, Harmonizome dataset ProteomicsDB Cell Type and Tissue Protein Expression Profiles

cell or tissue derived from mixed (Proteomics Database)

Set type: cell type or tissue
Association: protein-cell type or tissue associations by differential expression of protein across tissues and cell types
Measurement: protein expression by mass spectrometry

High expression (325):
CPSF2 TSG101 PSMD11 GMPPB PSMB7 ALG1 PAXBP1 SACM1L PI4KA MED23 GYG1 EIF4A3 YKT6 NUP85 FKBP8 PKN2 TRIP11 HNRNPDL EDF1 CDC23 TIA1 CHERP GOLGA2 UBE4B DAZAP1
PDS5A TCERG1 SMC1A SUMO1 MRPS18B CTR9 MTOR BTAF1 OSBPL8 HDAC2 PRKAA1 TRIM28 PRPF40A XRN2 GTF2F1 STOML2 RPS5 TFG PSME4 CSNK2A2 STT3A CSNK2B PSMA3 EWSR1 MON2
RPS3 AP2M1 RPS15 SNX9 ACOT9 IPO11 LPCAT1 SMC4 LPCAT3 HSPA13 YARS1 VPS53 BRAT1 BRD3 DCK DHX30 POLR1B UPF1 TM9SF3 RAB10 MCFD2 RPS13 STRN4 NIT1 CDK7
PHKA2 SNW1 NFS1 ABCB7 YTHDF2 BRD2 QKI ARGLU1 CAMK2G USP24 RBM39 PRMT1 BIRC6 H1-5 HNRNPUL1 DDX42 GTF2I DDX20 NPC2 PPP5C RFC3 CUX1 THRAP3 PRKAB1 PKN1
DPY30 TBC1D15 SSR4 USO1 SLC2A1 SRSF7 BRD4 RPL5 GTPBP1 CDK9 SEC24B MAPK1 PFDN2 MDN1 PRKDC EIF3J TAOK1 PPIL4 PGRMC1 TRA2A ZNF326 UFL1 MAP2K4 TUBB6 ANAPC1
ALDH9A1 TOP2B GCDH CLNS1A TMEM109 NDUFA13 TOR1AIP1 IPO9 RPS10 PSMD1 RPL8 EIF3M ATP2A2 MMS19 AQR KYAT3 HNRNPU TUBGCP3 CSNK2A1 ABCF1 STMN1 PTK2 PGRMC2 CSNK1A1 USP7
P4HA1 DCTPP1 MARK3 PLOD1 GATAD2A C11orf58 SF3A1 GPN1 COG4 DDX50 MIPEP PRCC PLOD3 SUGP1 CNOT1 SURF4 MTX2 GSK3A FUBP3 DDOST SYVN1 DDX3X VAC14 AHCYL1 CDC42BPB
SLC25A22 PRPF19 DTD1 SEC61A1 PRP4K AGL SF3B3 NLN ARAF MAP2K3 LEMD3 NUCKS1 ARFGEF1 STMN2 NONO CTSB KHSRP PELP1 SMARCC1 RPE RPL13 DDX41 SCAF4 MIA3 NAA38
SMN1 CHAMP1 RCOR1 TRAM1 MCM2 AAK1 RPN1 MAIP1 TTLL12 UNC45A UBTF PDXK MMGT1 FECH KATNAL2 LIG3 OSTC MAN2B1 AKAP8 TCOF1 TBCD TMSB4X RPS6KA1 PSMC6 LSM8
PABPC4 BAZ1B MAP1S MRPS7 TAOK3 AGFG1 GPD2 ALDH1B1 SRRM1 PDHB VIRMA VPS16 PRKACA CDK5 MRPS34 ITSN2 VAT1 LSS IMMT PRCP NACC1 ROCK1 ABCD3 IPO7 STK26
ADAR PCNP JPT1 ZYX PHB2 LUC7L3 PHB1 GBF1 MTCH2 TTC1 TMX2 CSTF3 DLAT TERF2IP CAMK2D GMDS NELFE PDIA6 SARS2 UROD CERS2 PBRM1 TFIP11 HDGF HSD17B7
SNRPD2 SSRP1 MCM3 COPB1 GSN UBAP2L CBX5 SMARCA5 DPF2 PDS5B CHD4 AP2A2 ERMP1 WAPL AAR2 TMOD3 IK KDM1A MRPS2 RALY CYFIP1 CARM1 RPN2 PDCD6 VDAC1
DNAJC13 WDR36 GMPPA PIP4K2A SRSF11 POLR2B NEK9 GOT1 DDX54 SEC23B RAVER1 PSMD14 GSK3B HDAC1 SART3 SLC25A13 ITGB1 DBN1 TBCA SEC62 RRAS2 ZC3H4 CTPS1 ROCK2 SMC3

Low expression (111):
- SPTAN1 (spectrin alpha, non-erythrocytic 1)
- USP5 (ubiquitin specific peptidase 5)
- GNAS (GNAS complex locus)
- EIPR1 (EARP complex and GARP complex interacting protein 1)
- RAP1A (RAP1A, member of RAS oncogene family)
- KIF13B (kinesin family member 13B)
- NFKB1 (nuclear factor kappa B subunit 1)
- MORC3 (MORC family CW-type zinc finger 3)
- NDUFB7 (NADH:ubiquinone oxidoreductase subunit B7)
- GGA1 (golgi associated, gamma adaptin ear containing, ARF binding protein 1)
- GSTO1 (glutathione S-transferase omega 1)
- GRHPR (glyoxylate and hydroxypyruvate reductase)
- TBC1D9B (TBC1 domain family member 9B)
- TBCC (tubulin folding cofactor C)
- CHMP4A (charged multivesicular body protein 4A)
- MVK (mevalonate kinase)
- CORO7 (coronin 7)
- PTPA (protein phosphatase 2 phosphatase activator)
- IDH3A (isocitrate dehydrogenase (NAD(+)) 3 catalytic subunit alpha)
- ETFA (electron transfer flavoprotein subunit alpha)
- NUB1 (negative regulator of ubiquitin like proteins 1)
- ADH5 (alcohol dehydrogenase 5 (class III), chi polypeptide)
- PPP4C (protein phosphatase 4 catalytic subunit)
- COX7A2L (cytochrome c oxidase subunit 7A2 like)
- GCLC (glutamate-cysteine ligase catalytic subunit)
- EIF4A2 (eukaryotic translation initiation factor 4A2)
- RNF31 (ring finger protein 31)
- DCAF1 (DDB1 and CUL4 associated factor 1)
- CORO7-PAM16 (CORO7-PAM16 readthrough)
- QTRT1 (queuine tRNA-ribosyltransferase catalytic subunit 1)
- COASY (Coenzyme A synthase)
- PSMF1 (proteasome inhibitor subunit 1)
- STAM (signal transducing adaptor molecule)
- ATG7 (autophagy related 7)
- ITPK1 (inositol-tetrakisphosphate 1-kinase)
- OVCA2 (OVCA2 serine hydrolase domain containing)
- FH (fumarate hydratase)
- PANK4 (pantothenate kinase 4 (inactive))
- EGLN1 (egl-9 family hypoxia inducible factor 1)
- TRIM32 (tripartite motif containing 32)
- YWHAQ (tyrosine 3-monooxygenase/tryptophan 5-monooxygenase activation protein theta)
- BAG5 (BAG cochaperone 5)
- GMPR2 (guanosine monophosphate reductase 2)
- COPS7A (COP9 signalosome subunit 7A)
- FTO (FTO alpha-ketoglutarate dependent dioxygenase)
- PPM1A (protein phosphatase, Mg2+/Mn2+ dependent 1A)
- SELENOF (selenoprotein F)
- VPS18 (VPS18 core subunit of CORVET and HOPS complexes)
- PPP3CA (protein phosphatase 3 catalytic subunit alpha)
- ARHGEF12 (Rho guanine nucleotide exchange factor 12)
- MTMR12 (myotubularin related protein 12)
- WAC (WW domain containing adaptor with coiled-coil)
- LANCL1 (LanC like glutathione S-transferase 1)
- MPI (mannose phosphate isomerase)
- EXOSC3 (exosome component 3)
- UBFD1 (ubiquitin family domain containing 1)
- TAB1 (TGF-beta activated kinase 1 (MAP3K7) binding protein 1)
- ATG4B (autophagy related 4B cysteine peptidase)
- ACAP2 (ArfGAP with coiled-coil, ankyrin repeat and PH domains 2)
- ANKHD1-EIF4EBP3 (ANKHD1-EIF4EBP3 readthrough)
- FAM114A2 (family with sequence similarity 114 member A2)
- PTRHD1 (peptidyl-tRNA hydrolase domain containing 1)
- CLCC1 (chloride channel CLIC like 1)
- ARFIP2 (ARF interacting protein 2)
- STIP1 (stress induced phosphoprotein 1)
- HSP90AB4P (heat shock protein 90 alpha family class B member 4, pseudogene)
- RDH14 (retinol dehydrogenase 14)
- ANKRD28 (ankyrin repeat domain 28)
- PGP (phosphoglycolate phosphatase)
- SEL1L (SEL1L adaptor subunit of SYVN1 ubiquitin ligase)
- NAA35 (N-alpha-acetyltransferase 35, NatC auxiliary subunit)
- CAPN1 (calpain 1)
- RIPK1 (receptor interacting serine/threonine kinase 1)
- UBL4A (ubiquitin like 4A)
- COA4 (cytochrome c oxidase assembly factor 4 homolog)
- DBR1 (debranching RNA lariats 1)
- ATG5 (autophagy related 5)
- CBR3 (carbonyl reductase 3)
- CLIP1 (CAP-Gly domain containing linker protein 1)
- VPS13C (vacuolar protein sorting 13 homolog C)
- ARF6 (ARF GTPase 6)
- PSAT1 (phosphoserine aminotransferase 1)
- RAB11B (RAB11B, member RAS oncogene family)
- COMMD9 (COMM domain containing 9)
- RAD23A (RAD23 nucleotide excision repair protein A)
- ASCC2 (activating signal cointegrator 1 complex subunit 2)
- EPS15 (epidermal growth factor receptor pathway substrate 15)
- DIS3L2 (DIS3 like 3'-5' exoribonuclease 2)
- NUTF2 (nuclear transport factor 2)
- EIF2D (eukaryotic translation initiation factor 2D)
- GPHN (gephyrin)
- BKGD (beta-keto-L-gulonate decarboxylase)
- LZIC (leucine zipper and CTNNBIP1 domain containing)
- HSD17B10 (hydroxysteroid 17-beta dehydrogenase 10)
- TXN2 (thioredoxin 2)
- AIP (AHR interacting HSP90 co-chaperone)
- RHOA (ras homolog family member A)
- RASA1 (RAS p21 protein activator 1)
- ANKFY1 (ankyrin repeat and FYVE domain containing 1)
- ANXA5 (annexin A5)
- TRIR (telomerase RNA component interacting RNase)
- COMMD4 (COMM domain containing 4)
- RUFY1 (RUN and FYVE domain containing 1)
- VIPAS39 (VPS33B interacting protein, apical-basolateral polarity regulator, spe-39 homolog)
- AMPD2 (adenosine monophosphate deaminase 2)
- TRIM56 (tripartite motif containing 56)
- CCS (copper chaperone for superoxide dismutase)
- SNAP29 (synaptosome associated protein 29)
- MYCBP (MYC binding protein)
- SBDS (SBDS ribosome maturation factor)
- RDH11 (retinol dehydrogenase 11)
